Organism: Homo sapiens
Source: Harmonizome dataset HMDB Metabolites of Enzymes
Set type: metabolite
Association: protein-metabolite associations by manual literature curation
Measurement: association by literature curation

Genes (34):
- APOA1 (apolipoprotein A1)
- APOA4 (apolipoprotein A4)
- APOA5 (apolipoprotein A5)
- APOB (apolipoprotein B)
- APOC3 (apolipoprotein C3)
- APOE (apolipoprotein E)
- CD36 (CD36 molecule (CD36 blood group))
- CEL (carboxyl ester lipase)
- CES1 (carboxylesterase 1)
- CETP (cholesteryl ester transfer protein)
- CPT1A (carnitine palmitoyltransferase 1A)
- CPT1B (carnitine palmitoyltransferase 1B)
- CPT2 (carnitine palmitoyltransferase 2)
- DGAT1 (diacylglycerol O-acyltransferase 1)
- DGAT2 (diacylglycerol O-acyltransferase 2)
- LIPA (lipase A, lysosomal acid type)
- LIPC (lipase C, hepatic type)
- LIPE (lipase E, hormone sensitive type)
- LIPF (lipase F, gastric type)
- LIPG (lipase G, endothelial type)
- LPL (lipoprotein lipase)
- MGLL (monoglyceride lipase)
- MOGAT1 (monoacylglycerol O-acyltransferase 1)
- MOGAT2 (monoacylglycerol O-acyltransferase 2)
- MOGAT3 (monoacylglycerol O-acyltransferase 3)
- MTTP (microsomal triglyceride transfer protein)
- P4HB (prolyl 4-hydroxylase subunit beta)
- PLB1 (phospholipase B1)
- PNLIP (pancreatic lipase)
- PNLIPRP1 (pancreatic lipase related protein 1)
- PNLIPRP2 (pancreatic lipase related protein 2 (gene/pseudogene))
- PNPLA3 (patatin like domain 3, 1-acylglycerol-3-phosphate O-acyltransferase)
- PNPLA4 (patatin like domain 4, phospholipase and triacylglycerol lipase)
- SLC27A1 (solute carrier family 27 member 1)

Set: TG(22:0/22:6(4Z,7Z,10Z,13Z,16Z,19Z)/22:6(4Z,7Z,10Z,13Z,16Z,19Z))
Link: http://www.hmdb.ca/metabolites/HMDB46979
